mitochondrial nonsyndromic sensorineural deafness
Homo sapiens, Rat Genome Database disease ontology annotations

A sensorineural hearing loss that has material basis in mutation in one of several different mitochondrial genes including; MTRNR1, MTTS1, MTCO1, MTTH, MTND1, and MTTI.

Identifier: DOID:0111751
Synonyms: mitochondrially inherited nonsyndromic sensorineural deafness; mitochondrial non-syndromic sensorineural hearing loss
Parent terms: is a Nonsyndromic Sensorineural Hearing Loss
Evidence codes: IAGP association of genotype and phenotype

Genes annotated directly (3):
- MT-RNR1 (mitochondrially encoded 12S RNA): IAGP from ClinVar PMID:25741868
- MT-TH (mitochondrially encoded tRNA histidine): IAGP from ClinVar PMID:31965079
- MT-TS1 (mitochondrially encoded tRNA serine 1 (UCN)): IAGP from ClinVar PMID:10094190; IAGP from ClinVar PMID:10371545; IAGP from ClinVar PMID:10978361; 2 more
